Gene list: t56-vastus-lateralis_female_2w
Species: Rattus norvegicus (genes given as human orthologs)
Database: Harmonizome dataset MoTrPAC Rat Endurance Exercise Training
Description: rat tissue sample identified by [tissue]_[sex]_[age in weeks] (Molecular Transducers of Physical Activity Consortium)
Set type: tissue sample
Association: gene-tissue sample association by differential expression of gene across tissue samples
Measurement: gene expression by RNA-seq

High expression (9):
PAQR4, CKMT2, MGST3, PHLDA3, LGI3, MLYCD, BCL6B, LIPE, TBC1D1

Low expression (8):
- DDX3X (DEAD-box helicase 3 X-linked)
- PRKAG3 (protein kinase AMP-activated non-catalytic subunit gamma 3)
- GSTM2 (glutathione S-transferase mu 2)
- CAMK2A (calcium/calmodulin dependent protein kinase II alpha)
- DUSP1 (dual specificity phosphatase 1)
- SRPK3 (SRSF protein kinase 3)
- SLCO4A1 (solute carrier organic anion transporter family member 4A1)
- UHMK1 (U2AF homology motif kinase 1)
